# parietal bone hypoplasia

Organism: Mus musculus
Source: Mouse Genome Informatics, Mammalian Phenotype annotations of single-gene genotypes

decrease in the number of normal cells in normal arrangement in the parietal bone, typically resulting in decreased size

Genes whose perturbation gives this phenotype (5):
- Wdr19 (WD repeat domain 19): Wdr19<twto>/Wdr19<twto> PMID:22228095
- Bnc2 (basonuclin zinc finger protein 2): Bnc2<Gt(pU21)18Imeg>/Bnc2<Gt(pU21)18Imeg> PMID:19706529
- Tbx1 (T-box 1): Tbx1<tm1.1Dsr>/Tbx1<tm1.1Dsr> PMID:25209980
- Runx2 (runt related transcription factor 2): Runx2<tm1Mjo>/Runx2<+> PMID:9182764
- Itgb1bp1 (integrin beta 1 binding protein 1): Itgb1bp1<tm1Ref>/Itgb1bp1<tm1Ref> PMID:17567669

Identifier: MP:0004420
Synonyms: hypoplastic parietal bone; hypoplastic parietal bones
Parent terms: is a small parietal bone
